trimming of terminal mannose on B branch (GO:0036509)
Mus musculus, miEAA, GO Annotations indirect mature

microRNAs (7):
- mmu-miR-509-5p
- mmu-miR-24-3p
- mmu-miR-717
- mmu-miR-758-3p
- mmu-miR-136-5p
- mmu-miR-124-3p
- mmu-miR-880-3p
